Organism: Homo sapiens
Source: miEAA, Cellular miRNAome Highly expressed mature

microRNAs (14):
- hsa-miR-99b-5p
- hsa-miR-222-3p
- hsa-miR-30a-5p
- hsa-miR-92a-3p
- hsa-miR-100-5p
- hsa-miR-221-3p
- hsa-miR-205-5p
- hsa-miR-27a-3p
- hsa-let-7f-5p
- hsa-miR-182-5p
- hsa-let-7a-5p
- hsa-miR-31-5p
- hsa-miR-21-5p
- hsa-miR-22-3p

microRNA set: Highly expressed in Gum epithelial cell
